# ZNF146 (zinc finger protein 146)

Organism: Homo sapiens
Source: ChEA3 tissue library, lymphatic
Content: genes co-expressed with the factor in samples of this tissue

Co-expressed genes (300):
MATR3 MTREX DDX50 GDI2 NOL11 PPP1R8 NPM1 DHX9 SYNCRIP WDR43 XRCC5 GOPC NARS1 POLR2B LARS1 HDAC2 MTIF2 SET CEP290 NUDT21 HNRNPR DDX1 SMARCE1 ILF2 TFAM
RECQL MRPL30 SRP72 TBC1D23 RARS1 USP1 FIGNL1 CCT6A LRRCC1 ETAA1 CETN3 AP1AR CBX3 PPIG ZFP62 EPRS1 SMARCAD1 GNL2 PUM3 WDR35 ZNF181 ARMCX5 ZNF664 CCT2 SF3A3
KRR1 ZNF84 SCFD1 ZMAT2 PPIL4 TMEM263 HS2ST1 HLTF NOLC1 SERBP1 PPP4R3B CMTR2 KPNB1 EIF3E DCAF13 GTF2H3 ZFP91 UBE2E1 TSTD2 HNRNPH2 THAP12 PRPF40A TMEM237 LIN9 VPS35
UTP14A OTUD6B ESF1 C11orf58 FAM3C2P CCDC14 ZNF184 RPS10-NUDT3 THOC1 SAAL1 CBX1 SPDL1 SLC25A46 DYNC1I2 IPO7 RP11-73M18.2 ABCE1 ZNF260 XPOT BRCA1 ZC3H15 RIOK2 DDX21 RRP15 UBTD2
DHFR WDR75 ZMYND11 NDC1 WDR3 FAR1 UBA2 THUMPD1 NAP1L1 PLRG1 PHF5A MED1 GART POLR2M CAPRIN1 AATF FPGT SEPTIN7 CAND1 STEEP1 SP3 NACA CDV3 THNSL1 USP47
TTC27 UBXN4 OLA1 SMC6 DCAF17 DEK DHX15 INTS14 TMA16 ELMOD2 SSB LTV1 EIF3J HNRNPA1 ARMC1 ATF1 SRSF1 TRUB1 ALKBH8 NRAS ASNSD1 CPSF3 SRP9P1 PAIP1 CCDC112
POLR3F DHX40 PRPF3 IFT46 INTS8 ATL1 ACTL6A THRAP3 NBR1 ICE2 NOAZFP PREPL RBBP8 NUCKS1 CDCA7L RPL6 EEF1A1P36 HEATR1 COPG2 NUP54 RP11-553P9.1 CKAP5 TIPRL RPS24 RANBP6
DDX23 MSH2 MBLAC2 FAM114A2 NSUN2 DNA2 RP11-570P14.1 WDHD1 FXR1 IPO8 STAG1 NCBP2 CRNKL1 VTI1B NSA2 FASTKD2 RABEP1 RHEBP1 PNRC2 POLR1F SLC25A36 RRM1 DNM1L RP11-134F2.7 GTF2IP4
CCT8 RP11-475I24.1 NONO MCM3 IKBKGP1 TOP2B AHSA1 ZNF24 PPAT CBR4 TWF1 ABHD10 RPL7P23 RPF1 SNX4 PRP4K TCEAL8 HNRNPA2B1 MIS18A TAF2 NAT10 RP4-613B23.5 GTPBP4 DARS1 ZNF12
RP11-321N4.5 GTF3C3 PJA1 U2SURP RP11-111K18.1 METTL14 PHF14 EIF2S1 IPO5 HNRNPA1P67 EXOSC9 CTD-2410N18.5 ARHGAP42 RFC1 PRTG LMNB1 RP11-673E1.3 AC084219.2 MORF4L1 CEBPZ RPL7 PLEKHA8P1 RP1-241P17.4 CDC25A PSMC6
TOPBP1 RBM8B PPIAP22 EIF1P3 IPO7P2 EIF5B RPL14P1 NUP107 GNPDA2 ZFR GFM2 THOC2 RPL7P1 AC009963.5 YME1L1 KIF5B XRCC6 SENP6 YEATS4 ZNF443 PPWD1 RPL7P9 NPM1P24 COPB2 BAZ1B
HNRNPA1P13 APPL1 ARL4AP2 ZBED8 RPL39P5 FCF1 PHEX ZNF804A RP11-305B6.1 ANKIB1 TSLIG3B HNRNPA1P20 RPLP0P6 AP3B1 EIF3A ABCD1P4 RPL22 WDR48 HDHD2 MLH1 AC079776.4 DCLRE1A NOC3L LDHB CSDE1
